acetamide
Homo sapiens, DSigDB

Evidence: ChEMBL activity

Targets (1):
- EHMT2 (euchromatic histone lysine methyltransferase 2): Potency 794.3 nM
